# Stromal cell, Lung, Lung Adenocarcinoma

Organism: Homo sapiens
Source: CellMarker 2.0
Tissue: Lung
Condition: Lung Adenocarcinoma

Marker genes (3):
- ACTA2 (actin alpha 2, smooth muscle): experiment (PMID 34663877)
- VWF (von Willebrand factor): experiment (PMID 34663877)
- PECAM1 (platelet and endothelial cell adhesion molecule 1): experiment (PMID 34663877)

Cell Ontology: CL:0000499
Papers: Single-cell RNA sequencing reveals distinct tumor microenvironmental patterns in lung adenocarcinoma. Oncogene 2021 (PMID 34663877)
